Disease: Hyper-Immunoglobulin E Syndrome, Autosomal Dominant
Species: Homo sapiens
Database: DisGeNET, all sources
UMLS: C2936739
Class: Disease or Syndrome

Score 0.3 or more (3):
- STAT3 (signal transducer and activator of transcription 3)
- DOCK8 (dedicator of cytokinesis 8)
- IFNG (interferon gamma)

Score below 0.1, mostly text-mined (19):
- IL17A (interleukin 17A)
- STAT2 (signal transducer and activator of transcription 2)
- BCL6 (BCL6 transcription repressor)
- CCN2 (cellular communication network factor 2)
- IL1RN (interleukin 1 receptor antagonist)
- IL6 (interleukin 6)
- IL6ST (interleukin 6 cytokine family signal transducer)
- IL10 (interleukin 10)
- GNE (glucosamine (UDP-N-acetyl)-2-epimerase/N-acetylmannosamine kinase)
- PGM3 (phosphoglucomutase 3)
- TGFB1 (transforming growth factor beta 1)
- TGFBR1 (transforming growth factor beta receptor 1)
- TNF (tumor necrosis factor)
- TNFSF11 (TNF superfamily member 11)
- MTA2 (metastasis associated 1 family member 2)
- LRPPRC (leucine rich pentatricopeptide repeat containing)
- IL22 (interleukin 22)
- CARD9 (caspase recruitment domain family member 9)
- IL17F (interleukin 17F)
